# MXD3 (MAX dimerization protein 3)

Organism: Homo sapiens
Source: ChEA3 tissue library, innate immunity
Content: genes co-expressed with the factor in samples of this tissue

Co-expressed genes (300):
WDR83OS, MRPL55, PYCARD, NDUFS7, PGLS, SCAND1, RAB24, LST1, NAA38, PIH1D1, OXLD1, MRPS11, PRELID1, POP7, NDUFB10, RPL18, ARF5, GMFG, VPS28, LAMTOR4, TMEM205, RABAC1, RPP21, CHCHD5, PTRHD1,
NAPRT, TRAPPC5, FBXL15, NDUFA2, SLX1A, DCTN3, PEX16, ZDHHC12, NRM, COPE, GIMAP1, PSTPIP1, SIGIRR, ALKBH7, PHKG2, MPST, SPSB3, EMC9, DGCR6L, CUTA, TSPO, ATP5F1D, TMEM160, EEF1D, ATP5IF1,
ACOT8, RNASEH2C, ATP5MJ, ZNF524, PSMB10, PARL, FAM110A, ANAPC11, NOSIP, IDH3G, MRPL53, TST, FAU, HSD17B10, JOSD2, LSM10, POLR2J, TMEM219, TIMM17B, SF3B5, TMEM258, NUBP2, TACC3, COX6B1, NDUFB7,
B9D2, TPGS1, LAMTOR2, PSMB3, SIVA1, APRT, CNPY2, CCDC12, POLR2G, METTL26, ARRDC1, MRPL43, ELOF1, CORO1A, SSNA1, UQCR11, ATP5MC2, ZFAND2B, HIGD2A, RPL13, NMRAL1, POLR2F, COX14, CYB561D2, SULT1A3,
YIF1B, VSIR, NDUFA11, NDUFB11, MVB12A, SCNM1, TIPE2, DGUOK, FIS1, INTS11, UBXN11, MIEN1, SGF29, PMF1, ERGIC3, SMIM26, NME3, FIBP, GSTP1, NUDT1, NELFE, ZSWIM7, SMDT1, FAAP20, DNAJC4,
CNPY3, ELOB, TSEN34, UQCRQ, MRPL20, VPS25, BAD, AURKAIP1, EIF3K, MRPL28, ROMO1, REEP4, RPS15, MZT2A, BACC1, POLR1D, ZNF581, RPP25L, PCIF1, SURF1, GPBAR1, MRPS21, NSMCE1, MRPL21, ANTKMT,
TAFAZZIN, TRNAU1AP, YDJC, ADISSP, CHMP2A, PSENEN, NOL12, PAXX, SELENOH, PQBP1, COX4I1, SULT1A4, RPLP1, RPUSD3, TMEM179B, STK16, RPS19, MRPS12, FLYWCH2, MSRB2, IDH3B, GUK1, STING1, RPUSD1, EIF4EBP3,
ZNF467, TRAPPC1, WDR13, ACD, NICOL1, CCDC159, BLOC1S1, AIP, JTB, RHOG, POLR2I, NDUFS3, NDUFS8, NOC4L, RFXANK, RPS6KB2, STX10, ASGR1, SLC25A11, ATP5MG, MRPS34, MGMT, TXN2, ANG, RNF181,
GNGT2, ISCA2, ZFPL1, RGS19, SHKBP1, S100A9, KRTCAP2, TIMM13, TKFC, CATSPER1, DUSP23, ARL6IP4, ATP5PO, DPM2, BUD31, UBL7, MICOS13, EIF3G, UQCC3, MRPL11, TCF25, TREX1, ZNF32, H2AJ, ECH1,
TOMM7, SDHAF1, TIMM10, MZT2B, LSM7, CUEDC2, GABARAP, IFI27L2, PFDN5, PSMG3, BABAM1, DHRS4L2, TRAPPC6A, NDUFAF3, RAB32, COX8A, MRPL54, AC012314.1, AC012314.2, AC012314.3, AC012314.4, AC012314.5, AC012314.6, KLHDC3, TUSC2,
EIF3F, ABHD14A, PKMYT1, REX1BD, DDT, COPS6, STYXL1, SWI5, RPL29, TMEM147, NDUFA7, GEMIN7, GPS1, S100A4, DHRS4, CFP, NCAPH2, NDUFS6, RBX1, S100A8, CCDC124, FAM32A, YIF1A, EXOSC4, DLEC1,
CARD16, WASHC1, ZNF511, KRT10, JAGN1, RPLP2, NDUFB2, EMC6, LIMD2, MRPL14, AKR7A2, AC011380.8, DTYMK, TMEM256-PLSCR3, ASL, NDUFAB1, DPM3, IER2, TMEM175, BST1, CEACAM4, CATIP, ABTB1, TMEM256, CSTA
